Organism: Homo sapiens
Source: Harmonizome dataset GO Cellular Component Annotations 2023
Set type: cellular component
Association: gene-cellular component associations from curated gene annotations
Measurement: association by literature curation

Genes (16):
ABCB6, ATP7A, BACE2, DCT, GPR143, MREG, OCA2, PMEL, RAB27A, RAB32, RAB38, SLC45A2, TH, TPCN2, TYR, TYRP1

Gene set: chitosome
An intracellular membrane-bounded particle found in fungi and containing chitin synthase; it synthesizes chitin microfibrils. Chitin synthase activity exists in chitosomes and they are proposed to act as a reservoir for regulated transport of chitin synthase enzymes to the division septum. (Gene Ontology, GO_0045009)
Link: http://amigo.geneontology.org/amigo/term/GO:0045009
